NAPEPLD
Homo sapiens, miEAA, NPInter mature

microRNAs (102):
hsa-miR-570-3p, hsa-miR-589-3p, hsa-miR-6835-3p, hsa-miR-34b-3p, hsa-miR-34c-5p, hsa-miR-454-3p, hsa-miR-3681-3p, hsa-miR-302a-3p, hsa-miR-374b-3p, hsa-miR-1229-3p, hsa-miR-520a-5p, hsa-miR-3666, hsa-miR-17-3p, hsa-miR-449b-3p, hsa-miR-34c-3p, hsa-miR-33b-3p, hsa-miR-98-5p, hsa-miR-20b-3p, hsa-miR-124-3p, hsa-miR-149-3p, hsa-miR-4295, hsa-miR-211-3p, hsa-miR-512-3p, hsa-miR-218-1-3p, hsa-miR-519d-3p,
hsa-miR-495-3p, hsa-miR-551b-5p, hsa-miR-190a-5p, hsa-miR-20a-3p, hsa-miR-186-3p, hsa-miR-302e, hsa-miR-3202, hsa-miR-4644, hsa-miR-532-3p, hsa-miR-486-3p, hsa-miR-4500, hsa-miR-216a-3p, hsa-miR-3144-3p, hsa-miR-19b-1-5p, hsa-miR-106a-3p, hsa-miR-26a-2-3p, hsa-miR-548n, hsa-miR-4458, hsa-miR-3134, hsa-miR-373-3p, hsa-miR-301a-3p, hsa-miR-4257, hsa-miR-96-5p, hsa-miR-93-3p, hsa-miR-4287,
hsa-miR-7153-5p, hsa-miR-106b-3p, hsa-miR-607, hsa-miR-302d-3p, hsa-miR-520b-3p, hsa-miR-520c-3p, hsa-miR-335-3p, hsa-miR-449c-3p, hsa-miR-128-3p, hsa-miR-33a-3p, hsa-miR-212-5p, hsa-miR-1972, hsa-miR-491-3p, hsa-miR-142-3p, hsa-miR-551a, hsa-miR-199a-5p, hsa-miR-409-5p, hsa-miR-1243, hsa-miR-5688, hsa-miR-506-3p, hsa-miR-548x-3p, hsa-miR-3117-3p, hsa-miR-382-5p, hsa-miR-214-5p, hsa-miR-449a,
hsa-miR-302b-3p, hsa-miR-302c-3p, hsa-miR-130a-3p, hsa-miR-130b-3p, hsa-miR-520d-5p, hsa-miR-493-5p, hsa-miR-466, hsa-miR-340-5p, hsa-miR-372-3p, hsa-miR-301b-3p, hsa-miR-199b-5p, hsa-miR-1297, hsa-miR-154-3p, hsa-miR-34a-3p, hsa-miR-4329, hsa-miR-520f-3p, hsa-miR-138-2-3p, hsa-miR-526b-3p, hsa-miR-520a-3p, hsa-miR-204-3p, hsa-miR-629-3p, hsa-miR-155-3p, hsa-miR-4269, hsa-miR-26b-3p, hsa-miR-520e-3p,
hsa-miR-5590-3p, hsa-miR-520d-3p
